Kawasaki Disease
Homo sapiens, Enrichr library GeDiPNet 2023

Set type: genes associated with a disease
Resource: http://gedipnet.bicnirrh.res.in/

Genes (30):
ATP5MF, ATP5MF-PTCD1, BLK, BUD31, CD40, CENPU, DAB1, FCGR2A, FHAD1, FHAD1-AS1, IL1RAP, IRF8, ITPKC, KCNN2, LDLRAD3, MDGA1, MED30, MESP2, MIA, MIA-RAB4B, NAALADL2, NEBL, PREX1, PTCD1, SETBP1,
SGCD, SLC35F5, TECRL, ZNF618, ZSCAN25
